Organism: Homo sapiens
Source: Harmonizome dataset DISEASES Text-mining Gene-Disease Association Evidence Scores
Set type: disease
Association: gene-disease associations from automated text-mining of biomedical literature
Measurement: association by text-mining

Genes (67):
- SNRPD1 (small nuclear ribonucleoprotein D1 polypeptide)
- PSMB4 (proteasome 20S subunit beta 4)
- CAMP (cathelicidin antimicrobial peptide)
- PDLIM2 (PDZ and LIM domain 2)
- GABRA6 (gamma-aminobutyric acid type A receptor subunit alpha6)
- HTR1A (5-hydroxytryptamine receptor 1A)
- LRP5 (LDL receptor related protein 5)
- LY96 (lymphocyte antigen 96)
- PXDNL (peroxidasin like)
- TNR (tenascin R)
- TES (testin LIM domain protein)
- GNB1 (G protein subunit beta 1)
- WDHD1 (WD repeat and HMG-box DNA binding protein 1)
- HTRA2 (HtrA serine peptidase 2)
- FLNA (filamin A)
- FBXW2 (F-box and WD repeat domain containing 2)
- AURKAIP1 (aurora kinase A interacting protein 1)
- CFAP74 (cilia and flagella associated protein 74)
- TNFRSF13B (TNF receptor superfamily member 13B)
- PGD (phosphogluconate dehydrogenase)
- THEM5 (thioesterase superfamily member 5)
- NADK (NAD kinase)
- ATAD3A (ATPase family AAA domain containing 3A)
- FOXD3 (forkhead box D3)
- POMC (proopiomelanocortin)
- GH1 (growth hormone 1)
- PNP (purine nucleoside phosphorylase)
- EHF (ETS homologous factor)
- TBK1 (TANK binding kinase 1)
- TRH (thyrotropin releasing hormone)
- MAOA (monoamine oxidase A)
- OR10A4 (olfactory receptor family 10 subfamily A member 4)
- MNT (MAX network transcriptional repressor)
- SERPINA2 (serpin family A member 2 (gene/pseudogene))
- STAB2 (stabilin 2)
- PDSS1 (decaprenyl diphosphate synthase subunit 1)
- HTR3A (5-hydroxytryptamine receptor 3A)
- CLTC (clathrin heavy chain)
- INS (insulin)
- DNAH8 (dynein axonemal heavy chain 8)
- PPP2CA (protein phosphatase 2 catalytic subunit alpha)
- SLITRK1 (SLIT and NTRK like family member 1)
- WARS1 (tryptophanyl-tRNA synthetase 1)
- MBP (myelin basic protein)
- TP73 (tumor protein p73)
- TNFSF13B (TNF superfamily member 13b)
- SP6 (Sp6 transcription factor)
- ESD (esterase D)
- TKT (transketolase)
- TAC1 (tachykinin precursor 1)
- PGM1 (phosphoglucomutase 1)
- COL3A1 (collagen type III alpha 1 chain)
- NGF (nerve growth factor)
- FLCN (folliculin)
- PIK3C2A (phosphatidylinositol-4-phosphate 3-kinase catalytic subunit type 2 alpha)
- RNASE2 (ribonuclease A family member 2)
- MPO (myeloperoxidase)
- HSPG2 (heparan sulfate proteoglycan 2)
- HMBS (hydroxymethylbilane synthase)
- WDFY2 (WD repeat and FYVE domain containing 2)
- FTH1 (ferritin heavy chain 1)
- FTL (ferritin light chain)
- SLC1A2 (solute carrier family 1 member 2)
- NPS (neuropeptide S)
- DBH (dopamine beta-hydroxylase)
- MGAM (maltase-glucoamylase)
- MYH6 (myosin heavy chain 6)

Gene list: neurotic disorder
An anxiety disorder that involves discress but neither delusions nor hallucinations. (Human Disease Ontology, DOID_4964)
